# PAK1IP1

Organism: Homo sapiens
Source: miEAA, miRTarBase mature

microRNAs (20):
- hsa-miR-6893-5p
- hsa-miR-634
- hsa-miR-4722-5p
- hsa-miR-6771-5p
- hsa-miR-6746-5p
- hsa-miR-30a-5p
- hsa-miR-940
- hsa-miR-16-5p
- hsa-miR-6808-5p
- hsa-miR-6884-5p
- hsa-miR-5690
- hsa-miR-665
- hsa-miR-3929
- hsa-miR-4478
- hsa-miR-485-5p
- hsa-miR-7160-5p
- hsa-miR-596
- hsa-miR-4293
- hsa-miR-1827
- hsa-miR-4649-3p
